# congenital myopathy 1B

Organism: Xenopus laevis
Source: Alliance of Genome Resources disease annotations
Evidence codes: IEA electronic annotation

A congenital myopathy that is characterized by multiple areas of reduced mitochondrial oxidative activity running along a limited extent of the longitudinal axis of the muscle fiber, so-called 'minicores' and that has material basis in homozygous or compound heterozygous mutation in the RYR1 gene on chromosome 19q13. Multiminocore disease is broadly classified into four groups: classic form, moderate form with hand involvement, antenatal form with arthrogryposis multiplex congenita, and ophthalmoplegic form.

Associated genes (2):
- ryr1.L (ryanodine receptor 1 (skeletal) L homeolog): implicated via orthology, IEA based on RYR1 (Hsa)
- ryr1.S (ryanodine receptor 1 (skeletal) S homeolog): implicated via orthology, IEA based on RYR1 (Hsa)

Identifier: DOID:0080991
Synonyms: autosomal recessive congenital myopathy 1B; CMYO1B; CMYP1B; CONGENITAL MULTICORE MYOPATHY WITH EXTERNAL OPHTHALMOPLEGIA; minicore disease; minicore myopathy
Parent terms: is a congenital myopathy; is a congenital structural myopathy; is a ophthalmoplegia
